Organism: Homo sapiens
Source: Harmonizome dataset HMDB Metabolites of Enzymes
Set type: metabolite
Association: protein-metabolite associations by manual literature curation
Measurement: association by literature curation

Genes (34):
- APOA1 (apolipoprotein A1)
- APOA4 (apolipoprotein A4)
- APOA5 (apolipoprotein A5)
- APOB (apolipoprotein B)
- APOC3 (apolipoprotein C3)
- APOE (apolipoprotein E)
- CD36 (CD36 molecule (CD36 blood group))
- CEL (carboxyl ester lipase)
- CES1 (carboxylesterase 1)
- CETP (cholesteryl ester transfer protein)
- CPT1A (carnitine palmitoyltransferase 1A)
- CPT1B (carnitine palmitoyltransferase 1B)
- CPT2 (carnitine palmitoyltransferase 2)
- DGAT1 (diacylglycerol O-acyltransferase 1)
- DGAT2 (diacylglycerol O-acyltransferase 2)
- LIPA (lipase A, lysosomal acid type)
- LIPC (lipase C, hepatic type)
- LIPE (lipase E, hormone sensitive type)
- LIPF (lipase F, gastric type)
- LIPG (lipase G, endothelial type)
- LPL (lipoprotein lipase)
- MGLL (monoglyceride lipase)
- MOGAT1 (monoacylglycerol O-acyltransferase 1)
- MOGAT2 (monoacylglycerol O-acyltransferase 2)
- MOGAT3 (monoacylglycerol O-acyltransferase 3)
- MTTP (microsomal triglyceride transfer protein)
- P4HB (prolyl 4-hydroxylase subunit beta)
- PLB1 (phospholipase B1)
- PNLIP (pancreatic lipase)
- PNLIPRP1 (pancreatic lipase related protein 1)
- PNLIPRP2 (pancreatic lipase related protein 2 (gene/pseudogene))
- PNPLA3 (patatin like domain 3, 1-acylglycerol-3-phosphate O-acyltransferase)
- PNPLA4 (patatin like domain 4, phospholipase and triacylglycerol lipase)
- SLC27A1 (solute carrier family 27 member 1)

Set: TG(15:0/14:0/20:5(5Z,8Z,11Z,14Z,17Z))
Link: http://www.hmdb.ca/metabolites/HMDB42985
